NANOG 16518401 CHIPPET MESC MOUSE
Mus musculus (genes given as human orthologs), ChEA3, literature ChIP-seq library

Content: genes bound by the factor in one published ChIP-seq study

Putative targets (1935):
AASDHPPT, ABCA4, ABCA7, ABCB10, ABCB6, ABCC12, ABCC9, ABCD2, ABCD4, ABCG4, ABCG8, ABHD11, ABHD2, ABHD5, ABI1, ABI2, ABL1, ABR, ABTB3, ACACA, ACAD9, ACADL, ACADS, ACBD4, ACHE,
ACO1, ACOD1, ACP1, ACTL6A, ACTN1, ACTN4, ACTR1A, ACTR2, ACTR8, ACVR1B, ACVRL1, ACYP2, ADA, ADAM19, ADAM23, ADAM29, ADAMTS10, ADAMTS18, ADAMTS7, ADAMTS9, ADAR, ADCY4, ADCY5, ADCY8, ADCYAP1,
ADGRL3, ADH7, ADIPOR1, ADK, ADNP, ADORA1, ADORA2B, ADRB3, ADSS2, AEBP2, AFF3, AFG3L2, AGAP1, AGER, AGK, AGTR1, AHCTF1, AHI1, AIF1, AK2, AK4, AK5, AKAP12, AKAP7, AKAP9,
AKR1D1, ALAS1, ALDH1A2, ALDH1B1, ALDH7A1, ALG13, ALK, ALMS1, ALPI, AMACR, AMFR, AMMECR1, ANAPC10, ANK3, ANKEF1, ANKFY1, ANKRD1, ANKRD10, ANKRD17, ANO1, ANTXR1, ANTXR2, ANXA5, AOAH, AP1S3,
AP3B1, AP3M1, APBB1IP, APBB2, APEX1, APOBEC1, APOF, APOH, AQP8, AQR, AR, ARC, ARFRP1, ARHGAP10, ARHGAP15, ARHGAP19, ARHGAP8, ARHGEF1, ARHGEF18, ARHGEF2, ARHGEF3, ARID1A, ARID3B, ARID5B, ARIH2,
ARL3, ARL8A, ARPP19, ARRDC1, ASB13, ASCC1, ASCC2, ASIC2, ASNS, ASPA, ASTN2, ATAD1, ATE1, ATF4, ATF7IP2, ATG4C, ATG5, ATOH7, ATP11B, ATP1B1, ATP5PF, ATP6V0A4, ATP6V1G2, ATP6V1G3, ATP8A2,
ATP9A, AURKA, AUTS2, AVPI1, AXIN1, B3GNT6, B3GNT7, B4GALT1, B4GALT5, B4GALT6, BACE2, BACH2, BAG3, BARX2, BASP1, BATF, BBC3, BBS2, BCAR1, BCAS3, BCAT1, BCKDK, BCL2L1, BCL2L10, BCL2L11,
BCL7A, BCL7B, BCO1, BCOR, BCR, BDNF, BEX3, BFAR, BMP4, BMP8A, BMPER, BMPR1A, BMPR1B, BNC2, BNIP3, BOC, BPHL, BRD1, BRD8, BRINP1, BRIP1, BRMS1, BRWD1, BTBD9, BTD,
BTG1, BUD31, C1D, C1QTNF3, C2CD2L, CAB39L, CABP1, CACNA2D1, CACNA2D2, CACNA2D3, CADPS, CADPS2, CALCOCO2, CALM2, CAMK1D, CAMK1G, CAMK2B, CANX, CAP2, CAPNS1, CARD14, CASC3, CASP8, CASQ2, CATSPER3,
CBFB, CBX7, CBY2, CCL27, CCM2, CCN3, CCNA1, CCNC, CCR7, CCR9, CCS, CCT3, CCT8, CD164, CD180, CD248, CD2BP2, CD38, CD68, CD79A, CD80, CD83, CD86, CD8A, CD8B,
CD9, CDA, CDADC1, CDC25A, CDC37, CDC42EP4, CDC73, CDCA2, CDCA3, CDCA7, CDH12, CDH22, CDH3, CDH4, CDH5, CDK11B, CDK13, CDK9, CDS1, CDX4, CDYL, CDYL2, CEL, CELF6, CELSR2,
CEMIP2, CENPV, CERS2, CERS4, CERT1, CFDP1, CFL1, CGA, CGGBP1, CHAF1B, CHAT, CHCHD5, CHD1, CHD2, CHEK2, CHGA, CHIC1, CHIC2, CHKA, CHL1, CHN2, CHORDC1, CHRD, CHRNA9, CHRNB4,
CHST1, CHST10, CHST3, CHST7, CIB1, CIDEA, CITED2, CKAP4, CKS1B, CLASP1, CLDN3, CLDN4, CLDN6, CLDN9, CLEC4E, CLIC5, CLNK, CLOCK, CLSTN2, CLTC, CLYBL, CMAS, CMYA5, CNGB3, CNIH2,
CNOT10, CNOT2, CNOT6, CNPY3, CNTN2, CNTN3, COBL, COCH, COG1, COIL, COL13A1, COL14A1, COL16A1, COL18A1, COL3A1, COL4A2, COL4A6, COMMD10, COMMD4, COMMD5, COMMD7, COP1, COPS5, COPZ1, CORT,
COX10, COX4I1, COX4I2, COX6A1, CP, CPA4, CPB1, CPE, CPM, CPNE5, CPSF6, CPXM2, CRADD, CRBN, CRIPTO, CRLF3, CRTAC1, CRY1, CRYGD, CRYGS, CRYZ, CSMD1, CSMD3, CSNK1E, CSNK2A1,
CSRP1, CST3, CST9, CSTB, CSTF1, CSTF3, CTCF, CTH, CTSD, CTSF, CUL3, CUL5, CUL7, CWF19L2, CXADR, CXCL12, CXCR3, CYB561D2, CYB5A, CYB5R1, CYLD, CYP2G1P, CYP7B1, CYTH1, CYYR1,
DACT1, DACT2, DAGLA, DARS1, DCAF12, DCBLD1, DCSTAMP, DCTN4, DDC, DDIT4, DDR2, DDX27, DDX47, DECR2, DEF6, DEPTOR, DERL1, DERL3, DFFA, DGKE, DHX40, DHX9, DIDO1, DISC1, DKK1,
DLGAP1, DLGAP2, DLGAP3, DLGAP4, DLST, DMRT1, DMRTA1, DNAAF11, DNAJC15, DNAJC3, DNAJC7, DNASE1, DNASE2B, DNER, DNM2, DNMT3B, DOC2B, DOCK2, DOCK4, DOCK9, DOK5, DONSON, DPAGT1, DPM1, DPP3,
DPP6, DPPA3, DPPA5, DPYD, DPYS, DPYSL4, DSC1, DSE, DST, DSTN, DSTYK, DTNB, DTX3L, DUSP11, DUSP14, DUSP16, DUSP4, DVL3, DYNC1I1, DYNLT2, E2F5, EBF1, EBP, ECHDC2, EDARADD,
EDN1, EEA1, EED, EEF1D, EEFSEC, EFEMP2, EFHC1, EFL1, EFNB1, EGFL6, EGLN3, EHMT1, EIF2AK3, EIF2B5, EIF3M, EIF4A2, EIF4E2, EIF4E3, EIF4EBP1, EIF4EBP2, EIF4G3, EIF5B, ELMO1, ELOVL6, EMC8,
EMP2, EN2, ENAH, ENC1, ENO1, EOMES, EP400, EPB41L1, EPB41L3, EPB41L4A, EPB41L4B, EPC1, EPCAM, EPHA4, EPHA7, EPHB1, EPS8, ERP44, ESR2, ESRRB, ESX1, ETNK1, ETS2, ETV5, EXOC4,
EXOSC3, EXT1, EXT2, EYA1, EYA2, EYA3, EYA4, EZH1, F11, F11R, F13B, F2R, F2RL1, FADD, FADS2, FAF1, FANCC, FAR2, FASN, FBLN5, FBXL2, FBXL3, FBXL8, FBXO15, FBXO17,
FBXO22, FBXO27, FBXO3, FBXO30, FBXO34, FBXO36, FBXO4, FBXW4, FEM1A, FERMT2, FGD1, FGD2, FGD4, FGF14, FGF18, FGF20, FGF3, FGF4, FGF5, FGFBP1, FGFR1, FGFR2, FGR, FHOD3, FIGNL1,
FJX1, FKBP3, FKBP4, FKBP5, FKTN, FLT4, FMNL1, FMR1, FMR1NB, FNBP1, FNDC3B, FNTA, FOLH1, FOSB, FOXB1, FOXC1, FOXD3, FOXN2, FOXN3, FOXN4, FOXO1, FOXO4, FOXP1, FOXP4, FPGS,
FRAT1, FRMD4A, FRMD4B, FTSJ1, FUS, FUT9, FYB1, FYN, FZD2, FZD5, FZD8, GAB1, GABBR1, GABRA1, GABRG1, GABRP, GAD2, GALK1, GALNT1, GALNT2, GART, GAST, GATA3, GBP1, GBP2,
GBX2, GCLC, GCOM1, GDAP1, GDF3, GEM, GFM1, GFRA1, GFUS, GGH, GGNBP2, GHRH, GIP, GJA1, GJA4, GJB1, GJB3, GJB5, GJC1, GLDC, GLI3, GLIS3, GLO1, GLUD1, GLYCAM1,
GNAI2, GNAL, GNAO1, GNAS, GNB3, GNB5, GNG2, GNGT2, GNMT, GNS, GOLGA3, GOLGA4, GOLGA5, GOLM1, GPATCH1, GPC3, GPC4, GPC6, GPD2, GPNMB, GPR158, GPR162, GPR37L1, GPR84, GPR88,
GPRC5B, GPRIN1, GPX1, GPX4, GRAP2, GRB10, GRB2, GRIA3, GRIA4, GRIK2, GRIN2A, GRIN2B, GRINA, GRM1, GRSF1, GSC, GSK3B, GSPT1, GSR, GSS, GSTA2, GSTA3, GSTT2, GTF2A1, GTF2I,
GTF3A, H2AX, H2AZ1, H3-3B, HACD2, HAL, HAP1, HCFC1R1, HCK, HCRTR2, HDHD5, HECTD2, HELLS, HELZ, HERC1, HES1, HEXA, HEXB, HEXIM1, HGF, HIBADH, HIVEP2, HK2, HLTF, HM13,
HMGB3, HMGCR, HMOX2, HNMT, HNRNPD, HNRNPDL, HNRNPM, HNRNPR, HNRNPU, HOOK3, HORMAD2, HOXA1, HOXB1, HPD, HPGD, HPS3, HS3ST3B1, HS6ST1, HS6ST2, HSD17B11, HSD17B3, HSDL1, HSDL2, HSF4, HSPA13,
HSPA4, HSPA8, HSPB8, HTRA1, HYAL1, HYAL2, HYAL3, IDH2, IFITM1, IFITM2, IFITM3, IFITM5, IFNA13, IFNA2, IFNAR1, IFNG, IFRD2, IGF1, IGF1R, IGF2BP1, IGFBP2, IGFBP5, IGFBPL1, IGSF8, IKBKE,
IL10, IL17RA, IL17RD, IL23A, IL6ST, IL7, ILDR1, IMMP2L, IMPA1, IMPA2, IMPG1, INA, INHBA, IPMK, IQGAP1, IREB2, IRF1, ISLR, ITGA5, ITGA9, ITGB5, ITGB6, ITIH4, ITIH5, ITM2B,
ITPKA, ITPR1, ITPRID2, ITSN2, JAM2, JARID2, JMJD6, KAT2B, KAT6B, KAT7, KAT8, KATNB1, KBTBD3, KCNA3, KCNB1, KCND1, KCNJ16, KCNJ9, KCNK1, KCNK5, KCNMA1, KCNS3, KCTD16, KCTD2, KCTD9,
KDM4B, KDM4C, KDM5B, KDM6B, KHDRBS1, KIF14, KIF18A, KIF1B, KIFC3, KIRREL1, KIRREL3, KLC2, KLF4, KLF5, KLF6, KLF7, KLF9, KLHDC3, KLHL13, KLHL6, KLHL8, KMT2E, KMT5B, KNG1, KPNB1,
KRAS, KREMEN2, KRIT1, KRTAP13-1, KYNU, L3MBTL3, LACTB, LAMB3, LAMC2, LAMTOR2, LANCL1, LARS2, LASP1, LAT, LATS2, LAX1, LCMT1, LCOR, LDHD, LEF1, LEFTY1, LEFTY2, LETMD1, LGALS8, LGI2,
LGR4, LGR5, LHCGR, LIF, LIMK2, LIN7C, LMAN1, LMNB1, LMX1B, LNPEP, LOXL1, LPP, LRFN2, LRIG1, LRIG3, LRP10, LRP11, LRP1B, LRPPRC, LRRC1, LRRC2, LRRC23, LRRC28, LRRC8D, LRRFIP1,
LRRN1, LRRN2, LRRTM4, LST1, LTA, LTB, LTB4R, LY75, LYPLA1, LYPLAL1, LYST, LYZL1, MACROH2A2, MAGI1, MALT1, MAMDC2, MAN1C1, MAN2C1, MANBA, MANBAL, MAP2K3, MAP3K1, MAP3K3, MAP3K5, MAP3K7,
MAP3K8, MAP4K1, MAP4K3, MAPK13, MAPK14, MAPK6, MAPKAP1, MAPRE2, MARCHF7, MARCKS, MARK2, MAST1, MBD2, MBIP, MBL2, MBOAT7, MBTPS1, MBTPS2, MC3R, MCF2, MCM10, MCM3, MCM6, MCPH1, MDGA2,
MDM2, MDM4, MEA1, MECOM, MED12, MED17, MED31, METTL27, MGAT3, MGAT5, MIB2, MICAL1, MIF, MKRN1, MLLT3, MLLT6, MLXIPL, MME, MMP11, MMP14, MMP20, MNAT1, MOB3B, MOBP, MORC1,
MORC3, MORF4L1, MOV10, MPDU1, MPPE1, MPV17L, MRAS, MREG, MRPL15, MRPL2, MRPL28, MRPL39, MRPL47, MRPL52, MRPL58, MRPL9, MRPS12, MRPS2, MRPS31, MS4A10, MS4A5, MS4A7, MSC, MSGN1, MSH2,
MSRB2, MSX2, MT1A, MT3, MT4, MTA3, MTDH, MTERF1, MTF2, MTHFD1, MTHFD1L, MTMR12, MTMR3, MTMR9, MTPAP, MUSTN1, MYB, MYBL2, MYBPH, MYC, MYH6, MYH9, MYL1, MYL11, MYL9,
MYO10, MYO19, MYO1B, MYO1F, MYO3A, MYO5A, MYO6, MYOF, MYOZ3, MYT1L, NAA35, NAB2, NACC2, NAGK, NANOG, NANS, NCAM1, NCK2, NCOA2, NCOA3, NCOA7, NCOR1, NDFIP1, NDOR1, NDUFA8,
NDUFAF1, NDUFB5, NDUFS4, NECTIN1, NECTIN3, NEDD4, NEDD4L, NEFL, NEGR1, NEIL1, NELFA, NF1, NFAT5, NFATC2IP, NFATC4, NFE2, NFIB, NFKB1, NFKBIA, NGF, NGLY1, NIBAN1, NICN1, NKX6-1, NLGN3,
NLRP6, NME4, NME5, NMNAT2, NMT1, NMUR1, NMUR2, NOD1, NODAL, NOL3, NONO, NOTCH2, NOX3, NPAS3, NPEPPS, NPFFR2, NPL, NPM1, NPNT, NPR3, NPRL2, NPSR1, NPY1R, NQO2, NR0B1,
NR2E1, NRARP, NRDC, NRF1, NRG4, NRP2, NRXN1, NRXN2, NRXN3, NSD1, NSD2, NSF, NSG2, NSMAF, NT5E, NTAN1, NTN1, NUCLEOLIN, NUDT4, NUDT9, NUP107, NUP205, NUP42, NUP50, NUP93,
NXN, OAS3, OAT, OC90, ODF1, OGT, OMA1, OPRD1, OPTN, ORC5, OSBPL6, OSBPL9, OSM, OSTM1, OTOR, OTP, OTX2, OVOL1, OXA1L, OXR1, PABPC4, PACRG, PACS1, PAFAH1B1, PAH,
PALD1, PALM2AKAP2, PALS2, PAN2, PANK3, PAPPA, PAQR4, PARD6G, PARP14, PARP8, PARP9, PAWR, PAX1, PBX3, PCBD2, PCCB, PCDH7, PCDH8, PCDHA11, PCDHGA1, PCDHGA7, PCGF2, PCGF6, PCMT1, PCNX1,
PCSK1N, PCYT1B, PDCD1, PDCD6IP, PDCL2, PDE1B, PDE1C, PDE4D, PDE6D, PDE9A, PDGFC, PDK4, PDLIM1, PDLIM3, PDSS1, PDZD2, PDZRN3, PECAM1, PECR, PEG10, PELO, PEX6, PEX7, PF4, PFDN1,
PGAP6, PGD, PGLYRP3, PGM1, PGRMC2, PHACTR1, PHB1, PHC1, PHF10, PHF12, PHF19, PHF21A, PHF3, PHLDA3, PHOSPHO1, PHYHIPL, PIGB, PIGK, PIGL, PIGT, PIGV, PIK3C2A, PIK3CB, PIK3CG, PIK3R4,
PIM1, PIM2, PIP5K1A, PITRM1, PJA1, PKD1L2, PKIA, PKNOX2, PKP4, PLA1A, PLA2G10, PLA2G2C, PLA2G2F, PLA2G5, PLAAT3, PLAGL1, PLAUR, PLCD3, PLCL2, PLD1, PLEC, PLEKHA5, PLEKHA6, PLEKHA7, PLEKHB1,
PLEKHF2, PLEKHG3, PLEKHH1, PLEKHH2, PLIN3, PLP1, PLPP3, PLXNA1, PLXNC1, PMF1, PML, PMS1, PNKD, PNP, PNPT1, PODXL, POLA1, POLE4, POLG2, POLI, POLR1H, POLR2A, POLR2E, POLR2I, POLR3B,
POLR3K, PON2, POP1, PORCN, POT1, POU5F1, POU6F2, PPARD, PPBP, PPHLN1, PPIH, PPIL1, PPM1A, PPM1D, PPP1R11, PPP1R15B, PPP1R1A, PPP1R9A, PPP2CB, PPP2R2B, PPP2R2D, PPP2R5C, PPP2R5D, PPP4R1, PQBP1,
PRAF2, PRDM1, PRDM5, PRDX1, PREP, PRF1, PRKAG2, PRKAR2A, PRKCB, PRKCD, PRKCQ, PRKD1, PRKG1, PRKN, PROM1, PROS1, PRPF18, PRPF39, PRPF8, PRRC2A, PRSS8, PSIP1, PSMC2, PSMD12, PSME4,
PSMF1, PSMG1, PSORS1C2, PTBP3, PTCH1, PTCH2, PTEN, PTGDR, PTGER2, PTGES, PTGIS, PTGS1, PTH2R, PTMA, PTN, PTPN12, PTPN13, PTPRF, PTPRG, PTPRN2, PTPRT, PTTG1IP, PUM1, PURA, PURG,
PUS1, PXMP2, PYCR2, PYCR3, PYGL, QTMAN, QTRT1, RAB11FIP4, RAB12, RAB1A, RAB1B, RAB20, RAB27A, RAB28, RAB34, RAB37, RABAC1, RABEP1, RABEP2, RABGAP1L, RABIF, RAC2, RAD18, RAD21, RAD23B,
RAD51B, RAD51C, RAD54L2, RAF1, RAI14, RALA, RALBP1, RALGDS, RALGPS2, RAN, RANBP17, RANBP2, RAP1B, RAP2C, RARB, RARS1, RASSF1, RASSF3, RAX, RB1, RB1CC1, RBBP5, RBBP7, RBFOX1, RBFOX2,
RBM22, RBM4, RBMS2, RBMS3, RBPJ, RBPMS, RCHY1, RCL1, RCN1, RCOR1, RCOR2, RDH10, RDM1, RELN, REM1, REST, REV1, RFC4, RFNG, RFX3, RFX4, RGMA, RGS12, RHCG, RHOA,
RHOBTB3, RHOF, RHOJ, RHOT1, RHPN2, RIF1, RIGI, RIMS2, RIN1, RIOK1, RIPK3, RIT2, RNASE10, RNF125, RNF135, RNF138, RNF149, ROPN1, ROR1, ROR2, RORA, RPAP1, RPE, RPE65, RPH3A,
RPH3AL, RPL11, RPL18A, RPL23, RPL36, RPL8, RPN2, RPP30, RPS13, RPS21, RPS23, RPS6KA1, RPS6KA5, RPS6KL1, RPSA, RPUSD4, RRAGC, RRM1, RSPH1, RSPO3, RTEL1, RTN4, RTTN, RUFY1, RUVBL1,
RYBP, RYR2, SACS, SALL1, SALL3, SALL4, SAMD7, SAMSN1, SASH1, SAT1, SATB2, SCAMP1, SCG2, SCGB3A1, SCHIP1, SCMH1, SCML4, SCN3A, SCPEP1, SCRN3, SDC4, SDF2, SDHA, SDK1, SDK2,
SEC11C, SEC14L1, SEC16B, SEC61A1, SEC61G, SEC63, SELENOK, SEMA3B, SEMA3E, SEMA4B, SEMA6D, SERPING1, SERTAD2, SESTD1, SETD7, SETDB1, SETMAR, SEZ6, SF1, SFMBT2, SFRP2, SFTPD, SFXN2, SGCE, SGK1,
SGMS1, SGSM1, SH2D3C, SH2D4B, SH3PXD2A, SHOX2, SHPRH, SHQ1, SIGLEC5, SIK1, SIK2, SIN3A, SIN3B, SINHCAF, SIPA1L1, SIRPA, SIX1, SIX4, SKP2, SLC12A9, SLC15A1, SLC16A9, SLC18A1, SLC20A1, SLC20A2,
SLC22A12, SLC23A2, SLC24A2, SLC25A13, SLC25A15, SLC25A20, SLC25A26, SLC25A28, SLC25A5, SLC26A5, SLC26A7, SLC27A4, SLC29A2, SLC2A2, SLC2A3, SLC35A2, SLC35B4, SLC35D3, SLC35F1, SLC35F2, SLC35F3, SLC35F5, SLC35G1, SLC37A1, SLC44A1,
SLC45A2, SLC46A2, SLC4A10, SLC6A1, SLC6A6, SLC6A9, SLC71A1, SLC7A11, SLC7A7, SLC7A8, SLC9A9, SLCO2A1, SLCO5A1, SLIT3, SMAD1, SMAD5, SMAD6, SMAD7, SMARCA2, SMARCA5, SMARCAD1, SMARCAL1, SMARCB1, SMC6, SMOC2,
SMPD2, SMPDL3B, SMS, SMYD1, SNAI1, SNAPC3, SNCA, SNCB, SNCG, SNTG1, SNX10, SOCS2, SOCS3, SON, SORBS1, SOS1, SOX12, SOX13, SOX15, SOX2, SOX6, SP9, SPAM1, SPARC, SPATA16,
SPEN, SPESP1, SPIC, SPIRE1, SPOCK1, SPOCK2, SPP1, SPP2, SPPL3, SPRED1, SPRED2, SPRY2, SPRY4, SPTLC2, SQLE, SRC, SRD5A3, SRGAP2, SRGAP3, SRP9, SRRT, SRSF2, SRSF3, SRSF9, SSNA1,
SSR2, SSTR3, ST3GAL1, ST8SIA1, ST8SIA6, STAC, STARD13, STARD6, STAT2, STAT6, STEAP1, STEAP2, STIM1, STK16, STK31, STK32A, STK32C, STK35, STK38, STN1, STOML1, STRA6, STRA8, STX16, STX1A,
STX2, SUCLG2, SUFU, SULF1, SULF2, SUMO3, SUN1, SUPT6H, SUZ12, SVEP1, SVIL, SYAP1, SYK, SYN3, SYNCRIP, SYNGR1, SYNPO, SYT1, SYT13, SYT7, SYT8, SYT9, TACC2, TADA2A, TAF5L,
TAL2, TAMALIN, TANK, TARS1, TBC1D1, TBC1D12, TBC1D16, TBCA, TBCB, TBL1X, TBL1XR1, TBL2, TBX18, TBX3, TBX5, TCEA1, TCEA3, TCERG1L, TCF12, TCF19, TCF21, TCF3, TCF4, TCN2, TDH,
TDRD3, TEAD1, TENM1, TENM2, TENM4, TENT2, TERF1, TESK2, TEX14, TEX19, TFDP2, TFRC, TGIF2, THBS2, THRA, TIAL1, TIAM2, TIMELESS, TIMM17B, TIMP4, TIPARP, TKT, TLE1, TLE3, TLE4,
TLN2, TLR3, TLR4, TLR8, TM4SF1, TM9SF4, TMC7, TMEM17, TMEM184C, TMEM35A, TMEM38A, TMEM40, TMEM45A, TMPRSS11D, TMPRSS13, TMSB4X, TNFAIP6, TNFRSF12A, TNFRSF19, TNFSF11, TNFSF13, TNFSF4, TNK2, TNKS, TNNI1,
TNNI3K, TNP1, TNPO3, TOM1, TOP2B, TOPORS, TOR1A, TOR1B, TOX, TPCN2, TPD52, TPI1, TPM1, TPM4, TPX2, TRAF1, TRAF3IP2, TRAP1, TRIB2, TRIM2, TRIM24, TRIM25, TRIM35, TRIM44, TRIM45,
TRIM60, TRIM8, TRIM9, TRIP12, TRIP6, TRMT10B, TRPC5, TRPC6, TRPM3, TRPS1, TRUB2, TSPAN17, TSPYL1, TTBK1, TTL, TTPA, TUBA1C, TUBA4B, TUBB2A, TUBB6, TUBGCP2, TUFT1, TULP4, TWF2, TWSG1,
TXNDC17, UACA, UBAP2, UBB, UBE2A, UBE2E2, UBE2G1, UBE2G2, UBE2H, UBE2K, UBE2L6, UBE2Q1, UBE2V1, UBQLN4, UBR1, UBTF, UBXN10, UBXN2A, UCHL1, UCK2, UGT2A1, UHRF2, ULK1, UMPS, UNC5C,
UNC5D, UNK, UOX, UPP1, UPP2, USO1, USP16, USP27X, USP28, USP5, UST, UTF1, UTRN, VCL, VEPH1, VKORC1, VNN3P, VPREB3, VPS11, VPS41, VTI1A, WASF2, WBP2, WDFY3, WDR12,
WDR17, WDR20, WDR45, WDR7, WIF1, WNK4, WNT3, WNT8A, WWOX, XBP1, XDH, XPA, XPNPEP1, XPNPEP2, XRCC1, XRCC2, XRN2, YBX1, YIF1A, YTHDF2, ZBED4, ZBTB17, ZBTB20, ZBTB24, ZBTB44,
ZBTB7C, ZC3H3, ZC3HAV1, ZCCHC10, ZCCHC9, ZDHHC1, ZDHHC23, ZDHHC6, ZEB2, ZFAND1, ZFHX3, ZFP1, ZFP2, ZFP36L1, ZFP37, ZFP42, ZFP57, ZFP64, ZFP91, ZFR, ZFYVE27, ZGPAT, ZHX2, ZIC2, ZIC3,
ZIC4, ZIC5, ZMAT4, ZMYND10, ZNF148, ZNF292, ZNF385A, ZNRF1, ZSCAN2, ZW10
